ABalappa
Caenorhabditis elegans, WormBase anatomy annotations

embryonic cell

Identifier: WBbt:0006157
Parent terms: is a embryonic cell

Genes expressed here (4):
- egl-18 (Putative transcription factor egl-18): WBPaper00004833
- elt-6 (Transcription factor elt-6): WBPaper00004833
- hcp-3 (Histone H3-like centromeric protein hcp-3): uncertain, WBPaper00005281
- hlh-2 (Helix-loop-helix protein hlh-2): WBPaper00002826

Genes expressed here: WBPaper00040986 (31):
skr-8 tlp-1 myrf-2 ceh-43 R144.3 attf-2 T22C8.3 aptf-4 tbx-11 ceh-32 ref-1 lin-13 mml-1 F16B12.6 mep-1 glp-1 egl-27 isw-1 lin-1 sdc-2 lsy-27 ZK185.1 B0310.2 eef-1A.1 swsn-7
fkh-4 hmg-1.2 tbx-9 cnd-1 moe-3 sdz-28
